# Elevated expression in endometrium 1 (tissue)

Organism: Homo sapiens
Source: Human Protein Atlas

Genes (78):
- RAP2C (RAP2C, member of RAS oncogene family): (tissue enhanced, 86.4 nTPM)
- TGFB1I1 (transforming growth factor beta 1 induced transcript 1): (tissue enhanced, 258.0 nTPM)
- SYTL4 (synaptotagmin like 4): (tissue enhanced, 40.0 nTPM)
- KLHL13 (kelch like family member 13): (tissue enhanced, 29.2 nTPM)
- FBXL22 (F-box and leucine rich repeat protein 22): (tissue enhanced, 49.5 nTPM)
- ZCCHC12 (zinc finger CCHC-type containing 12): (group enriched, 92.6 nTPM)
- ADRA2C (adrenoceptor alpha 2C): (tissue enhanced, 54.2 nTPM)
- HOXA11 (homeobox A11): (tissue enhanced, 80.2 nTPM)
- PAEP (progestagen associated endometrial protein): (tissue enriched, 240.5 nTPM)
- HOXD9 (homeobox D9): (tissue enhanced, 59.3 nTPM)
- ASIC2 (acid sensing ion channel subunit 2): (group enriched, 3.2 nTPM)
- ALDH1A2 (aldehyde dehydrogenase 1 family member A2): (tissue enhanced, 76.9 nTPM)
- HTR2B (5-hydroxytryptamine receptor 2B): (tissue enhanced, 17.6 nTPM)
- MRGPRF (MAS related GPR family member F): (tissue enhanced, 169.7 nTPM)
- MOXD1 (monooxygenase DBH like 1): (tissue enhanced, 59.9 nTPM)
- MEIS3 (Meis homeobox 3): (tissue enhanced, 79.8 nTPM)
- GAS1 (growth arrest specific 1): (tissue enhanced, 80.9 nTPM)
- AGTR2 (angiotensin II receptor type 2): (tissue enhanced, 8.2 nTPM)
- PRLHR (prolactin releasing hormone receptor): (tissue enhanced, 4.6 nTPM)
- TCF23 (transcription factor 23): (group enriched, 45.1 nTPM)
- IL17C (interleukin 17C): (tissue enhanced, 1.9 nTPM)
- FRMD7 (FERM domain containing 7): (tissue enhanced, 2.6 nTPM)
- MFAP5 (microfibril associated protein 5): (tissue enhanced, 184.8 nTPM)
- SFRP4 (secreted frizzled related protein 4): (tissue enhanced, 436.9 nTPM)
- RXFP1 (relaxin family peptide receptor 1): (tissue enhanced, 5.9 nTPM)
- PTGER3 (prostaglandin E receptor 3): (tissue enhanced, 81.4 nTPM)
- ADAMTS19 (ADAM metallopeptidase with thrombospondin type 1 motif 19): (tissue enhanced, 9.2 nTPM)
- TMEM200A (transmembrane protein 200A): (tissue enhanced, 36.8 nTPM)
- SHISAL1 (shisa like 1): (tissue enhanced, 29.1 nTPM)
- KCNAB3 (potassium voltage-gated channel subfamily A regulatory beta subunit 3): (tissue enhanced, 14.3 nTPM)
- HOXD11 (homeobox D11): (tissue enhanced, 6.4 nTPM)
- RSPO1 (R-spondin 1): (tissue enhanced, 34.1 nTPM)
- PGR (progesterone receptor): (group enriched, 96.6 nTPM)
- RIPOR2 (RHO family interacting cell polarization regulator 2): (tissue enhanced, 49.3 nTPM)
- MMP11 (matrix metallopeptidase 11): (group enriched, 134.2 nTPM)
- CEMIP (cell migration inducing hyaluronidase 1): (tissue enhanced, 30.0 nTPM)
- TMEM200B (transmembrane protein 200B): (tissue enhanced, 58.0 nTPM)
- CHRDL2 (chordin like 2): (tissue enhanced, 118.1 nTPM)
- OSR2 (odd-skipped related transciption factor 2): (tissue enhanced, 161.9 nTPM)
- HOXA10 (homeobox A10): (tissue enhanced, 66.9 nTPM)
- TEX15 (testis expressed 15, meiosis and synapsis associated): (group enriched, 6.3 nTPM)
- COL4A6 (collagen type IV alpha 6 chain): (tissue enhanced, 33.0 nTPM)
- MCHR1 (melanin concentrating hormone receptor 1): (tissue enhanced, 5.5 nTPM)
- SERTM1 (serine rich and transmembrane domain containing 1): (tissue enhanced, 22.3 nTPM)
- CYP24A1 (cytochrome P450 family 24 subfamily A member 1): (group enriched, 14.1 nTPM)
- GNLY (granulysin): (tissue enhanced, 67.6 nTPM)
- ADAMTSL1 (ADAMTS like 1): (tissue enhanced, 12.5 nTPM)
- HMCN2 (hemicentin 2): (tissue enhanced, 21.4 nTPM)
- ITGA11 (integrin subunit alpha 11): (tissue enhanced, 28.8 nTPM)
- TIPE3 (TNF alpha induced protein 8 like 3): (tissue enhanced, 77.7 nTPM)
- IHH (Indian hedgehog signaling molecule): (group enriched, 13.1 nTPM)
- SERTM2 (serine rich and transmembrane domain containing 2): (tissue enhanced, 25.6 nTPM)
- PTPRR (protein tyrosine phosphatase receptor type R): (tissue enhanced, 5.2 nTPM)
- LINGO2 (leucine rich repeat and Ig domain containing 2): (tissue enhanced, 7.3 nTPM)
- DCHS2 (dachsous cadherin-related 2): (tissue enhanced, 1.1 nTPM)
- HOXD4 (homeobox D4): (tissue enhanced, 28.8 nTPM)
- LEFTY2 (left-right determination factor 2): (tissue enhanced, 160.0 nTPM)
- DLX5 (distal-less homeobox 5): (tissue enhanced, 13.2 nTPM)
- WNT5A (Wnt family member 5A): (tissue enhanced, 25.7 nTPM)
- FAP (fibroblast activation protein alpha): (tissue enhanced, 29.4 nTPM)
- C1QTNF6 (C1q and TNF related 6): (tissue enhanced, 29.8 nTPM)
- WT1 (WT1 transcription factor): (tissue enhanced, 41.8 nTPM)
- TRH (thyrotropin releasing hormone): (group enriched, 17.6 nTPM)
- RAMP1 (receptor activity modifying protein 1): (tissue enhanced, 693.9 nTPM)
- MMP10 (matrix metallopeptidase 10): (tissue enriched, 249.7 nTPM)
- MAMDC2 (MAM domain containing 2): (tissue enhanced, 72.0 nTPM)
- TMEM158 (transmembrane protein 158): (tissue enhanced, 60.4 nTPM)
- ESR1 (estrogen receptor 1): (tissue enhanced, 103.7 nTPM)
- KCNG1 (potassium voltage-gated channel modifier subfamily G member 1): (tissue enhanced, 80.2 nTPM)
- BNC2 (basonuclin zinc finger protein 2): (tissue enhanced, 28.7 nTPM)
- DPP6 (dipeptidyl peptidase like 6): (tissue enhanced, 51.4 nTPM)
- HOXD10 (homeobox D10): (tissue enhanced, 38.4 nTPM)
- MMP26 (matrix metallopeptidase 26): (tissue enriched, 8.5 nTPM)
- SNCAIP (synuclein alpha interacting protein): (tissue enhanced, 18.2 nTPM)
- GPR161 (G protein-coupled receptor 161): (tissue enhanced, 24.0 nTPM)
- TRPC4 (transient receptor potential cation channel subfamily C member 4): (tissue enhanced, 11.2 nTPM)
- FAM9B (family with sequence similarity 9 member B): (tissue enhanced, 2.0 nTPM)
- EMX2 (empty spiracles homeobox 2): (tissue enhanced, 79.8 nTPM)
